microRNA set: WDR6
Species: Homo sapiens
Database: miEAA, NPInter precursor

microRNAs (4):
- hsa-mir-107
- hsa-mir-148a
- hsa-mir-222
- hsa-mir-148b
